fatcd36
Homo sapiens, Harmonizome dataset GeneRIF Biological Term Annotations

Set type: biological term
Association: gene-biological term associations from literature-supported statements describing functions of genes
Measurement: association by literature curation

Genes (9):
- CD36 (CD36 molecule (CD36 blood group))
- RAB11FIP5 (RAB11 family interacting protein 5)
- RAB11A (RAB11A, member RAS oncogene family)
- FAT1 (FAT atypical cadherin 1)
- LPL (lipoprotein lipase)
- OPTN (optineurin)
- INS (insulin)
- CEBPA (CCAAT enhancer binding protein alpha)
- CPT2 (carnitine palmitoyltransferase 2)
